# insemination (GO:0007320)

Organism: Mus musculus
Source: miEAA, GO Annotations indirect mature

microRNAs (3):
- mmu-miR-3473c
- mmu-miR-339-5p
- mmu-miR-653-5p
